ENTACAPONE
Homo sapiens, DSigDB

Evidence: approved drug, ChEMBL activity

Targets (1):
- POLK (DNA polymerase kappa): Potency 6701.6 nM
